pulmonary valve morphogenesis
Canis lupus familiaris, Gene Ontology annotations

The process in which the structure of the pulmonary valve is generated and organized.

Identifier: GO:0003184
Parent terms: is a heart valve morphogenesis; part of pulmonary valve development
Child terms with annotated genes: pulmonary valve formation (2)
Aspect: biological process
Evidence codes: IEA electronic annotation

Genes annotated directly: involved in, IEA (11):
STRA6, HEYL, SMAD6, ADAMTS19, ADAMTS5, JAG1, NOTCH1, TGFB2, NOTCH2, HEY2, BMP4

Further genes annotated to more specific terms (2):
- TBX20 (T-box transcription factor 20)
- GJA5 (gap junction protein alpha 5)
